Organism: Homo sapiens
Source: miEAA, GO Annotations indirect mature

microRNAs (2):
- hsa-miR-335-5p
- hsa-miR-26b-5p

microRNA set: complement component C5a signaling pathway (GO:0038178)
